# blood coagulation, fibrin clot formation

Organism: Mus musculus
Source: Gene Ontology annotations
Aspect: biological process
Evidence codes: IBA biological aspect of ancestor; IEA electronic annotation; IMP mutant phenotype; ISO sequence orthology; ISS sequence or structural similarity; NAS non-traceable author statement

A protein activation cascade that contributes to blood coagulation and consists of the cascade of enzymatic reactions initiated by physical damage to the wall of a blood vessel, leading to the formation of a formation of a fibrin clot at the site of the injury. The process also includes numerous positive and negative regulatory events.

Genes annotated directly (10):
- F13a1 (coagulation factor XIII, A1 subunit): involved in, IMP PMID:18224415; ISS; IBA; IEA; 1 more
- F13b (coagulation factor XIII, beta subunit): involved in, IEA; ISO
- Fbln1 (fibulin 1): involved in, IEA; ISO
- Fga (fibrinogen alpha chain): involved in, ISO
- Fgb (fibrinogen beta chain): involved in, IBA; IEA; ISO
- Fgg (fibrinogen gamma chain): involved in, IBA; ISO
- Fn1 (fibronectin 1): involved in, IEA; ISO
- Itgb3 (integrin beta 3): acts upstream of or within, IMP PMID:28576878
- Pdia4 (protein disulfide isomerase associated 4): acts upstream of or within, IMP PMID:28576878
- Thbs1 (thrombospondin 1): involved in, ISO

Complexes and other annotated entities (1):
- Coagulation factor VIIa - tissue factor complex: involved in, NAS PMID:18640965

Further genes annotated to more specific terms (11):
Apoh, F11, F2, F8, F9, Flna, Gp1ba, Gp1bb, Gp5, Gp9, Klkb1

Identifier: GO:0072378
Parent terms: is a protein activation cascade; part of blood coagulation
Child terms with annotated genes: blood coagulation, intrinsic pathway (10); blood coagulation, common pathway (2)
